Organism: Mus musculus
Source: miEAA, miRTarBase mature

microRNAs (16):
- mmu-let-7b-5p
- mmu-miR-136-5p
- mmu-miR-149-5p
- mmu-miR-24-3p
- mmu-miR-297a-5p
- mmu-miR-297b-5p
- mmu-miR-297c-5p
- mmu-miR-30e-5p
- mmu-miR-3103-3p
- mmu-miR-324-3p
- mmu-miR-425-5p
- mmu-miR-5101
- mmu-miR-539-5p
- mmu-miR-686
- mmu-miR-706
- mmu-miR-758-3p

microRNA set: Gabrb2
